Obsolete Muller cell - Eye
Homo sapiens, Enrichr library HuBMAP ASCTplusB augmented 2022

Set type: marker genes of a cell type
Resource: https://hubmapconsortium.github.io/ccf-asct-reporter/

Genes (100):
ACSL6, ADAD2, ADAMTSL3, ADCY2, AGBL1, AIPL1, AKAP6, ALOX12P2, ANKUB1, ATP1A3, ATP1B4, ATP2B2, B3GAT1, BICDL1, CACNA1F, CHRNA3, CLEC7A, CNDP1, CNGB3, COL20A1, CRX, CSMD3, CSPG5, CTSLP2, DNAH2,
DNAH7, ENPP6, FAM181B, FAM221A, FRMPD1, GFAP, GRM6, GRM7, GUCY2D, HCN1, IGSF21, IMPG2, ITGB8, KBTBD12, KCNA5, KCNH5, KCNJ5, LGSN, LINC02898, LRRC25, LRRTM2, MAEL, MCF2L2, MIR9-1HG, MNDA,
MRLN, MYO3B, NPFFR1, NTRK3, NWD1, NYAP2, ONECUT3, OR51E2, PDE6A, PLEKHB1, PNPLA3, PNPLA5, PRKN, RAX2, RBP3, RD3, RGR, RIMKLA, RLBP1, RP11-597D13.7, RP11-646I6.3, RP11-950K24.2, RPE65, RYR1, SAG,
SCN1A, SCN2B, SEC14L6, SERPINB10, SLC15A2, SLC24A2, SLC30A2, SLC4A5, SLC7A10, SRCIN1, ST18, STAC2, SUGT1P3, SVOP, SYP, TF, TMEM38A, TNR, TOGARAM2, TSPAN10, TTR, TTYH1, UNC13C, VSX1, ZNF483
